Relations of Saccharomyces cerevisiae PEF1 in curated interaction databases, through Pathway Commons

PEF1 interacts with ART5 (IntAct) [PMID 17559233]; ATG13 (IntAct) [PMID 17559233]; CCR4 (BioGRID) [PMID 29158339]; CDC25 (IntAct) [PMID 17559233]; CDH1 (IntAct) [PMID 17559233]; COQ3 (BioGRID) [PMID 25631044]; HLR1 (IntAct) [PMID 17559233]; LRE1 (IntAct) [PMID 17559233]; LSP1 (IntAct) [PMID 17559233]; MAF1 (IntAct) [PMID 17559233]; MCM10 (IntAct) [PMID 17559233]; MHP1 (IntAct) [PMID 17559233]; MKS1 (IntAct) [PMID 17559233]; NAB2 (BioGRID) [PMID 19840948]; NPR1 (IntAct) [PMID 17559233]; PTK1 (IntAct) [PMID 17559233]; PTK2 (IntAct) [PMID 17559233]; RAI1 (IntAct) [PMID 17559233]; RBL2 (IntAct) [PMID 17559233]; RCN2 (IntAct) [PMID 17559233]; ROD1 (IntAct) [PMID 17559233]; RPS3 (IntAct) [PMID 17559233]; SAP1 (IntAct) [PMID 17559233]; SLX4 (IntAct) [PMID 17559233]; SND1 (IntAct) [PMID 17559233].
PEF1 interacts with SNT1 (IntAct) [PMID 17559233]; SSA1 (IntAct) [PMID 17559233]; SSA2 (IntAct) [PMID 17559233]; SYT1 (IntAct) [PMID 17559233]; TPK1 (BioGRID) [PMID 16319894]; UTP6 (IntAct) [PMID 17559233]; XBP1 (IntAct) [PMID 17559233].